acetylcholine:proton antiporter activity
Gallus gallus, Gene Ontology annotations

Enables the transfer of a solute or solutes from one side of a membrane to the other according to the reaction: H+(out) + acetylcholine(in) = H+(in) + acetylcholine(out).

Identifier: GO:0005278
Synonyms: acetylcholine:hydrogen antiporter activity
Parent terms: is a acetylcholine transmembrane transporter activity; is a proton transmembrane transporter activity; is a antiporter activity
Aspect: molecular function
Evidence codes: IBA biological aspect of ancestor; IEA electronic annotation

Genes annotated directly (1):
- SLC18A3 (solute carrier family 18 member A3): enables, IBA; IEA
